Organism: Homo sapiens
Source: ChEA3 tissue library, pancreas
Content: genes co-expressed with the factor in samples of this tissue

Co-expressed genes (300):
AGO3 ZNF891 ORC4 CNKSR3 FAM241A ZNF793 HERC2P5 HERC2P8 ZNF19 GSG1 ZNF280D ZNF791 ZNF383 ZNF774 SEPTIN7P2 RP11-1023L17.1 MORC4 FCAR SSBP2 ABCC9 BLOC1S6 AC073333.1 PCDHGA8 TMEM45A C2orf92
OPHN1 CRYBB2P1 PDE6A ATP9B SPATA6L GNRHR2 ZNF506 ZNF8 KPNA5 NPAP1 ZNF665 XPNPEP3 OR7D2 KIF6 CCDC30 MBD5 FAM227A POU6F2 ATP6V0A2 RP11-111M22.2 USP8 DCDC1 LRRC57 RP11-153M7.3 MTRNR2L6
SULT1B1 TIGD1 POU5F2 HYKK UPB1 XKR4 ZNF442 EFCAB6 MRPS17P1 ZNF527 EFCAB5 ZNF529 ZNF37A C4orf36 DAPK2 ZNF490 REL FRK RP11-551L14.4 DDHD1 OPRM1 TSPAN10 ZNF556 ZNF814 KCNJ6
ZBTB8B CYSLTR1 CDKL5 RP1L1 ASB3 SCAI STRC PCDHGA6 FSIP2 ZNF585A SERPINA10 RP11-504P24.3 MPV17L LHFPL5 ATCAY MTRNR2L10 RPAP2 WDPCP AF111168.1 ZBTB37 AP4S1 RP11-226E21.4 HYDIN2 EYS ODF2L
SFT2D2 ZNF713 LCLAT1 CATSPER2 ACKR2 LRCH3 REV3L CFAP97D1 SAG PPP5D1P PCDHA9 NANOG KCTD19 ZC3H8 CA5B NOPCHAP1 TCF23 PPP2R2B CYP4F8 IGHVII-30-43 CA5A KIAA1328 ZNF101 CCDC122 ZNF26
ESR2 CEACAM22P ZNF347 ARSG OLA1P3 GYG2P1 MAGI2 FAM47E ASTN2 XKR9 ZNF585B AK9 ATXN3 PARP15 SLC4A5 RP11-307A17.2 ZC3H14 MTRNR2L1 ADGRD2 ASH1L PLEKHD1 MYCBPAP TMEM212 ZNF660 CSPG4P12
TBC1D8B MDM4 HELB LDHAL6CP ZNF345 ZNF264 CYP1A2 AC017081.1 AC017081.3 ASPA AAK1 ZNF557 FAM221A HLA-DQA1 RPS6KA5 WHAMMP3 ZNF571 C5AR2 TMEM266 NAIP USP49 FBXL20 RNF115 GOLGA2P5 ZNF788P
LRP2BP FBXO24 ZNF445 CFAP74 AGXT SHPRH RLIMP1 ZNF37BP IRAK1BP1 LRRC37B PABPC1P11 GPATCH2L DNAAF1 MLYCD FAM153B NCBP3 MIPOL1 RIMS2 FBXW12 UNC80 CRX NEK5 SLC1A6 DRAXIN FTO
ATP1A4 LRIG2 KMT2C TMEM78 INPP5B IL12RB1 GLB1L3 SMG1P1 PUS7L COX18 DRC8 NIBAN3 ALOX12P2 FAM228B TSEN2 CTC-281F24.3 ZBTB8A HTR3B HINFP MAS1 SFXN2 HTN1 ZNF154 DMAC2L ZNF7
MRNIP AKAP6 CTD-2554C21.2 ABI2 PRDM7 GRAMD4P3 IDO2 CFAP69 ZC3H12D ACSM2A STMND1 NUBPL TRIM73 PBOV1 EPB41L4A GPALPP1 ZNF765 CCL16 AMD1P4 AC073065.3 RP11-124L9.2 C12orf76 ZNF225 CEP126 SCN3B
AC004076.7 PINLYP CACNA1A GTF2IRD2 RP11-44D5.1 POTEI CTCFL SRARP SACK1F RP11-586D19.1 GK5 GTF2IP7 MORN3 DNAH6 RP11-455G16.1 MSANTD1 ZFP14 GABPB2 SCIN RP11-153I24.5 GPR155 ACSM2B MTRNR2L12 HTRA4 BRD10
ZNF829 ZNF605 RP11-216M21.1 AC079753.4 LINC02210 SCAND2P ZNF70 RNFT2 MYLK3 N4BP2L2 FOXP1 INSL6 MUC7 ZNF426 EFHC1 MCF2L2 GLIPR1L2 CACNA1D C2CD3 RPP14 PSPN DZANK1 LRRC2 TRMT9B TNRC6B

Transcription factor: ZNF382 (zinc finger protein 382)
